Organism: Homo sapiens
Source: miEAA, miRBase Seed family mature

microRNAs (1):
hsa-miR-6715b-3p

microRNA set: UCAAACC
